Organism: Homo sapiens
Source: Enrichr library DisGeNET
Set type: genes associated with a disease
Resource: https://www.disgenet.org

Genes (14):
PRH2, F5, MMP7, PRH1, SERPINC1, MTHFR, JAK2, TET2, THBS1, CD55, SERPINE1, EPO, STMN2, F2

Gene list: Budd-Chiari Syndrome
